# dephosphorylation

Organism: Homo sapiens
Source: Harmonizome dataset GeneRIF Biological Term Annotations
Set type: biological term
Association: gene-biological term associations from literature-supported statements describing functions of genes
Measurement: association by literature curation

The process of removing one or more phosphoric (ester or anhydride) residues from a molecule. (Gene Ontology, GO_0016311)

Genes (320):
ABI1, ABL1, ACP1, ACTN4, AKT1, AKT2, ALDH1L1, ALPI, ANP32A, APP, APPL1, AR, ARHGEF6, ARRB1, ATM, ATP2A2, ATXN1, AURKA, AURKB, BAD, BAK1, BANF1, BAX, BCL2, BCL2L1,
BRSK1, BRSK2, BUB1B, CAPN1, CARD11, CASP2, CASP8, CCDC6, CCNA2, CD36, CD47, CDC14A, CDC25A, CDC25B, CDC25C, CDC37, CDCA2, CDH1, CDK1, CDK11B, CDK2, CDK5, CDK5R1, CDK6, CDKN3,
CEBPA, CEBPB, CERT1, CFL1, CHEK1, CLDN1, CLTC, CNR1, CREM, CRK, CSK, CTDP1, CTNNB1, CTNND1, CTTN, CUX1, CXCL12, CYP1A1, DAPK1, DAPK3, DHX9, DNM1L, DUSP1, DUSP6, E2F1,
E2F4, EEF2, EGF, EGFR, EIF2A, EIF2AK1, EIF2AK2, EIF2AK4, EIF4E, EIF4G1, ENSA, EPHA2, EPHB1, EPHX2, ERBB2, ESR1, F2R, FCGR3A, FCP1, FOXM1, FOXP3, FPR2, GAK, GJA1, GPHN,
GRB14, GSK3A, GSK3B, GSN, GYS1, H2AX, H3-4, HCN2, HDAC4, HDAC5, HDAC9, HDGF, HRAS, HSF2, HSP90AA1, HSPA1A, HSPA8, HSPB1, IFNG, IGF1, IGF1R, IL2, IL21R, IL4R, IMPA2,
INCENP, INPP5D, INPPL1, INS, IRF3, IRS1, ITGA2, ITGA4, ITGB1, ITGB3, JAK2, JUN, KAT5, KCNJ2, KDR, KRT8, LACRT, LEMD3, LIMK1, LYN, MAP2K1, MAP2K2, MAP2K3, MAP3K1, MAP3K3,
MAP3K5, MAP4K3, MAPK1, MAPK14, MAPK15, MAPK3, MAPK8, MAPT, MASTL, MCL1, MET, MINPP1, MKI67, MKNK1, MLXIPL, MME, MMP1, MMP2, MMP9, MRE11, MS4A3, MTOR, MYH9, NCKIPSD, NFATC3,
NFATC4, NFE2L2, NOLC1, NOTCH1, NR1I3, NR3C1, NRG1, OCLN, PAK1, PDGFRB, PDHA1, PEA15, PGAM5, PHPT1, PIK3CA, PIN1, PKP3, PLAUR, PLK1, PLXNB1, POLR2A, PPA1, PPM1A, PPM1B, PPM1D,
PPM1E, PPM1H, PPM1L, PPP1CA, PPP1CB, PPP1CC, PPP1R10, PPP1R15A, PPP1R16B, PPP1R2, PPP1R7, PPP2CA, PPP2R1A, PPP2R2A, PPP2R2B, PPP2R3A, PPP2R5C, PPP3CA, PPP3CB, PPP4C, PPP5C, PPP6C, PREX1, PRKCA, PRKCD,
PRKDC, PRKRA, PTEN, PTH, PTK2, PTK2B, PTP4A3, PTPA, PTPN1, PTPN11, PTPN12, PTPN13, PTPN2, PTPN4, PTPN6, PTPN9, PTPRA, PTPRD, PTPRF, PTPRG, PTPRJ, PUDP, PXN, RAB11A, RAC1,
RAD51, RAF1, RAPGEF1, RASA1, RB1, RBM17, RELA, RET, RMDN3, ROS1, RPA2, RPRD1A, RPRD1B, RPS6KA5, RUVBL1, S100A1, SAFB, SDC1, SDCBP, SERPINF1, SGK1, SHC1, SLBP, SLC2A5, SMAD1,
SMAD2, SMAD3, SNCA, SP1, SPRED1, SRC, SSH1, ST8SIA1, STAM2, STAT1, STAT3, STAT6, STK11, SUGT1, SYK, SYNCRIP, TEAD4, TEC, TGFB1, THRA, TIMP1, TJP1, TLR2, TNF, TNFSF10,
TP53, TP53BP2, TRIM28, TRPV1, TSC1, TSC2, TXNIP, U2AF2, UNC5B, VASP, VAV1, VCL, VCP, VEGFA, WASF1, WEE1, WWTR1, YAP1, YY1AP1, ZAP70
